# negative regulation of heterotypic cell-cell adhesion

Organism: Canis lupus familiaris
Source: Gene Ontology annotations
Aspect: biological process
Evidence codes: IEA electronic annotation

Any process that stops, prevents, or reduces the frequency, rate, or extent of heterotypic cell-cell adhesion.

Genes annotated directly: involved in, IEA (5):
- APOA1 (apolipoprotein A1)
- IL1RN (interleukin 1 receptor antagonist)
- MAPK7 (mitogen-activated protein kinase 7)
- MYADM (myeloid associated differentiation marker)
- WNK1 (WNK lysine deficient protein kinase 1)

Identifier: GO:0034115
Parent terms: is a negative regulation of cell-cell adhesion; is a regulation of heterotypic cell-cell adhesion; is a regulation of cell-cell adhesion involved in gastrulation
Regulates: negatively regulates heterotypic cell-cell adhesion
